# hypogonadotropic hypogonadism

Organism: Rattus norvegicus
Source: Alliance of Genome Resources disease annotations
Evidence codes: IEA electronic annotation

A hypogonadism characterized by a impaired signalling by gonadotrpin relasing hormone.

Associated genes (5):
- Tcf12 (transcription factor 12): implicated via orthology, IEA based on TCF12 (Hsa)
- Nhlh2 (nescient helix loop helix 2): implicated via orthology, IEA based on NHLH2 (Hsa)
- Nr5a1 (nuclear receptor subfamily 5, group A, member 1): implicated via orthology, IEA based on Nr5a1 (Mmu)
- Alk (ALK receptor tyrosine kinase): implicated via orthology, IEA based on Alk (Mmu)
- Ndnf (neuron-derived neurotrophic factor): implicated via orthology, IEA based on NDNF (Hsa)

Further genes annotated to more specific terms (28):
Chd7 Dusp6 Fezf1 Fgf17 Fgf8 Fgfr1 Flrt3 Fshb Gnrh1 Gnrhr Hs6st1 Il17rd Kiss1 Kiss1r Lhb Nsmf Pnpla6 Pnpla7 Prok2 Prokr2 Rnf216 Sema3a Sox10 Spry4 Tac3
Tacr3 Wdr11 Wfdc17

Identifier: DOID:0090070
Synonyms: CONGENITAL HYPOGONADOTROPIC HYPOGONADISM; congenital idiopathic hypogonadotropic hypogonadism; hypogonadotropic hypogonadism with or without anosmia; hypogonadotropism; isolated congenital gonadotropin deficiency
Parent terms: is a hypogonadism
Child terms with annotated genes: hypogonadotropic hypogonadism 11 with or without anosmia (1); hypogonadotropic hypogonadism 12 with or without anosmia (1); hypogonadotropic hypogonadism 13 with or without anosmia (1); hypogonadotropic hypogonadism 8 with or without anosmia (1); hypogonadotropic hypogonadism 15 with or without anosmia (1); hypogonadotropic hypogonadism 18 with or without anosmia (1); hypogonadotropic hypogonadism 7 with or without anosmia (3); hypogonadotropic hypogonadism 17 with or without anosmia (1); hypogonadotropic hypogonadism 16 with or without anosmia (1); hypogonadotropic hypogonadism 22 with or without anosmia (1); hypogonadotropic hypogonadism 20 with or without anosmia (1); hypogonadotropic hypogonadism 2 with or without anosmia (1); hypogonadotropic hypogonadism 5 with or without anosmia (1); hypogonadotropic hypogonadism 9 with or without anosmia (1); hypogonadotropic hypogonadism 6 with or without anosmia (1); hypogonadotropic hypogonadism 14 with or without anosmia (1); hypogonadotropic hypogonadism 24 without anosmia (1); hypogonadotropic hypogonadism 10 with or without anosmia (1); hypogonadotropic hypogonadism 19 with or without anosmia (1); hypogonadotropic hypogonadism 23 with or without anosmia (1); hypogonadotropic hypogonadism 21 with or without anosmia (1); Gordon Holmes syndrome (3); Kallmann syndrome (7)
